Phenotype: periocular dermatitis
Species: Mus musculus
Database: Mouse Genome Informatics, Mammalian Phenotype annotations of single-gene genotypes
Description: inflammation of the skin on the eyelids and around the eyes; a variant of perioral dermatitis
Identifier: MP:0013460
Synonyms: periorbital dermatitis
Parent terms: is a perioral dermatitis

Genes whose perturbation gives this phenotype (1):
- Nfkbiz (nuclear factor of kappa light polypeptide gene enhancer in B cells inhibitor, zeta): Nfkbiz<tm1Aki>/Nfkbiz<tm1Aki> PMID:23453632
